# NONHSAG041300

Organism: Homo sapiens
Source: miEAA, NPInter mature

microRNAs (18):
hsa-miR-409-5p hsa-miR-376b-3p hsa-miR-296-3p hsa-miR-30d-3p hsa-miR-30e-3p hsa-miR-130a-3p hsa-miR-181b-3p hsa-miR-433-3p hsa-miR-384 hsa-miR-543 hsa-miR-4262 hsa-miR-760 hsa-miR-6835-3p hsa-miR-23b-3p hsa-miR-30b-3p hsa-miR-369-3p hsa-miR-23c hsa-miR-23a-3p
